# endoplasmic reticulum to Golgi vesicle-mediated transport

Organism: Mus musculus
Source: Gene Ontology annotations
Aspect: biological process
Evidence codes: IBA biological aspect of ancestor; IDA direct assay; IEA electronic annotation; IGI genetic interaction; IMP mutant phenotype; ISO sequence orthology; ISS sequence or structural similarity; NAS non-traceable author statement; TAS traceable author statement

The directed movement of substances from the endoplasmic reticulum (ER) to the Golgi, mediated by COP II vesicles. Small COP II coated vesicles form from the ER and then fuse directly with the cis-Golgi. Larger structures are transported along microtubules to the cis-Golgi.

Genes annotated directly (47):
- Trappc3 (trafficking protein particle complex 3): acts upstream of or within, IDA PMID:15728249 | involved in, NAS PMID:27066478; IBA
- Trappc6a (trafficking protein particle complex 6A): involved in, NAS PMID:27066478; IBA
- Sec24c (SEC24 homolog C, COPII coat complex component): involved in, IEA; ISS; ISO
- Tbc1d20 (TBC1 domain family, member 20): involved in, IBA; IEA; ISO
- Golga2 (golgin A2): involved in, ISS; ISO
- Trappc11 (trafficking protein particle complex 11): involved in, NAS PMID:27066478; IEA; ISO
- Creb3l2 (cAMP responsive element binding protein 3-like 2): involved in, IMP PMID:19767744
- Bet1 (Bet1 golgi vesicular membrane trafficking protein): acts upstream of or within, ISO PMID:15728249 | involved in, ISS; IBA; ISO
- Ykt6 (YKT6 v-SNARE homolog (S. cerevisiae)): involved in, IEA; ISO; ISS PMID:9211930
- Zw10 (zw10 kinetochore protein): involved in, ISS; IBA; IEA; ISO
- Bcap31 (B cell receptor associated protein 31): acts upstream of or within, IGI with Bcap29 PMID:15187134; IMP PMID:15187134 | involved in, IEA
- Sec24a (SEC24 homolog A, COPII coat complex component): involved in, IEA; ISS; ISO
- Rab1a (RAB1A, member RAS oncogene family): acts upstream of or within, ISO PMID:15728249 | involved in, ISS; IEA; ISO
- Trappc4 (trafficking protein particle complex 4): involved in, NAS PMID:27066478; ISS; IBA; IEA; 1 more
- Vcp (valosin containing protein): involved in, ISO; IEA
- Trappc5 (trafficking protein particle complex 5): involved in, NAS PMID:27066478; IBA
- Bcap29 (B cell receptor associated protein 29): acts upstream of or within, IGI with Bcap31 PMID:15187134 | involved in, IEA
- Stx5a (syntaxin 5A): involved in, IBA; ISO
- Trappc2l (trafficking protein particle complex 2L): involved in, NAS PMID:27066478; IEA
- Lmf1 (lipase maturation factor 1): acts upstream of or within, IMP PMID:2211673; IMP PMID:8694753
- Trappc2 (trafficking protein particle complex 2): involved in, NAS PMID:27066478; IEA
- Mia2 (MIA SH3 domain ER export factor 2): involved in, IBA; ISS
- Sec22b (SEC22 homolog B, vesicle trafficking protein): acts upstream of or within, TAS PMID:12361953 | involved in, IEA; IBA
- Trappc10 (trafficking protein particle complex 10): involved in, NAS PMID:27066478
- Sar1b (secretion associated Ras related GTPase 1B): involved in, ISS; IBA; IEA; ISO
- Trappc8 (trafficking protein particle complex 8): involved in, NAS PMID:27066478
- Trappc12 (trafficking protein particle complex 12): involved in, NAS PMID:27066478; IEA; ISO
- Mppe1 (metallophosphoesterase 1): involved in, IEA; ISS
- Lman1 (lectin, mannose-binding, 1): acts upstream of or within, TAS PMID:11850423 | involved in, IBA; IEA; ISO
- Vti1a (vesicle transport through interaction with t-SNAREs 1A): involved in, ISS; ISO
- Sec16a (SEC16 homolog A, endoplasmic reticulum export factor): involved in, IMP PMID:27354378; IBA; IEA; ISO
- Trappc13 (trafficking protein particle complex 13): involved in, NAS PMID:27066478
- Trappc1 (trafficking protein particle complex 1): involved in, NAS PMID:27066478; IBA
- Steep1 (STING1 ER exit protein 1): involved in, ISS (has input Sting1); IBA; IEA; ISO
- Htt (huntingtin): acts upstream of or within, IMP PMID:11092755
- Sec22a (SEC22 homolog A, vesicle trafficking protein): involved in, IEA; IBA; ISO
- Trappc9 (trafficking protein particle complex 9): involved in, NAS PMID:27066478
- Whamm (WAS protein homolog associated with actin, golgi membranes and microtubules): involved in, IMP PMID:18614018; IBA; IEA; ISO
- Erp29 (endoplasmic reticulum protein 29): involved in, NAS (has input Atf6) PMID:24370996; ISO; IEA
- Gosr1 (golgi SNAP receptor complex member 1): acts upstream of or within, ISO PMID:15728249 | involved in, IEA; ISO
- Surf4 (surfeit gene 4): involved in, IMP PMID:33186557
- Vamp7 (vesicle-associated membrane protein 7): involved in, ISO; ISS PMID:16495485
- Sec13 (SEC13 homolog, nuclear pore and COPII coat complex component): acts upstream of or within, ISO PMID:15728249 | involved in, IMP PMID:27354378; IEA
- Trappc6b (trafficking protein particle complex 6B): involved in, NAS PMID:27066478; IBA
- Preb (prolactin regulatory element binding): acts upstream of or within, ISO | involved in, ISS; IBA; ISO; IEA
- Sec16b (SEC16 homolog B, endoplasmic reticulum export factor): involved in, ISS; IBA; IEA; ISO
- Yif1b (Yip1 interacting factor homolog B (S. cerevisiae)): involved in, IMP PMID:26077767; IMP PMID:33103737; IEA; ISS; 2 more

Genes annotated directly: involved in, IBA (21):
Acbd3, Arcn1, Copb1, Ier3ip1, Lman1l, Lman2, Lman2l, Rabggta, Scfd1, Tmed1, Tmed10, Tmed11, Tmed2, Tmed3, Tmed4, Tmed5, Tmed6, Tmed7, Tmed9, Trappc3l, Trip11

Genes annotated directly: involved in, IEA; ISO (9):
Gltp Ergic2 Ergic3 Sec24d Tfg Hyou1 Sec24b Rangrf Vapa

Genes annotated directly: involved in, ISS; IEA; ISO (9):
- Rab43 (RAB43, member RAS oncogene family)
- Pdcd6 (programmed cell death 6)
- Pef1 (penta-EF hand domain containing 1)
- Cul3 (cullin 3)
- Klhl12 (kelch-like 12)
- Cd81 (CD81 antigen)
- Nrbp1 (nuclear receptor binding protein 1)
- Stx17 (syntaxin 17)
- Spast (spastin)

Genes annotated directly: involved in, IEA; IBA (6):
Yipf5 Yipf4 Yif1a Yipf7 Tex261 Sec22c

Genes annotated directly: involved in, IEA (9):
- Golt1b (golgi transport 1B)
- Sec23a (SEC23 homolog A, COPII coat complex component)
- Golt1a (golgi transport 1A)
- Sec31a (SEC31 homolog A, COPII coat complex component)
- Rab1b (RAB1B, member RAS oncogene family)
- Sec31b (SEC31 homolog B, COPII coat complex component)
- Yipf6 (Yip1 domain family, member 6)
- Copa (coatomer protein complex subunit alpha)
- Sec23b (SEC23 homolog B, COPII coat complex component)

Genes annotated directly: involved in, ISO (4):
Ank1, Ergic1, Tg, Vapb

Genes annotated directly: acts upstream of or within, ISO (4):
- Akt1 (Akt serine/threonine kinase 1)
- Gdi1 (GDP dissociation inhibitor 1)
- Rnf115 (ring finger protein 115)
- Ywhae (tyrosine 3-monooxygenase/tryptophan 5-monooxygenase activation protein, epsilon polypeptide)

Genes annotated directly: involved in, ISS; IBA; ISO (5):
- Cnih4 (cornichon family AMPA receptor auxiliary protein 4)
- Mia3 (MIA SH3 domain ER export factor 3)
- Uso1 (USO1 vesicle docking factor)
- Sar1a (secretion associated Ras related GTPase 1A)
- Cog3 (component of oligomeric golgi complex 3)

Complexes and other annotated entities (2):
- TRAPP II complex: involved in, NAS PMID:27066478
- TRAPP III complex: involved in, NAS PMID:27066478

Further genes annotated to more specific terms (4):
Mapk15, Cideb, Scap, Lrrk2

Identifier: GO:0006888
Synonyms: anterograde (ER to Golgi) transport; anterograde transport, endoplasmic reticulum to Golgi; anterograde transport, ER to Golgi; anterograde vesicle-mediated transport, endoplasmic reticulum to Golgi; anterograde vesicle-mediated transport, ER to Golgi; endoplasmic reticulum to Golgi transport
Parent terms: is a intracellular transport; is a Golgi vesicle transport
Child terms with annotated genes: COPII-coated vesicle budding (39)
